eye photoreceptor cell fate commitment
Mus musculus, Gene Ontology annotations

The process in which the developmental fate of a cell becomes restricted such that it will develop into an eye photoreceptor cell. A photoreceptor cell is a cell that responds to incident electromagnetic radiation. Different classes of photoreceptor have different spectral sensitivities and express different photosensitive pigments.

Identifier: GO:0042706
Parent terms: is a photoreceptor cell fate commitment; part of eye photoreceptor cell differentiation
Child terms with annotated genes: camera-type eye photoreceptor cell fate commitment (2)
Aspect: biological process
Evidence codes: IMP mutant phenotype

Genes annotated directly (1):
- Otx2 (orthodenticle homeobox 2): acts upstream of or within, IMP PMID:14625556

Further genes annotated to more specific terms (2):
Ihh, Casz1
